Organism: Homo sapiens
Source: DSigDB
Evidence: approved drug, ChEMBL activity

Targets (6):
- CYP2D6 (cytochrome P450 family 2 subfamily D member 6 (gene/pseudogene))
- CYP2C9 (cytochrome P450 family 2 subfamily C member 9)
- CYP2C19 (cytochrome P450 family 2 subfamily C member 19)
- CYP3A4 (cytochrome P450 family 3 subfamily A member 4): Potency 12589.3 nM
- CBX1 (chromobox 1): Potency 6.0 nM
- CYP1A2 (cytochrome P450 family 1 subfamily A member 2)

Compound: trimethoprim
